Organism: Homo sapiens
Source: Harmonizome dataset HPO Gene-Disease Associations
Set type: phenotype
Association: gene-phenotype associations by mapping disease genes to disease phenotypes
Measurement: association by data aggregation

Genes (26):
ARID1A, ARID1B, BHLHA9, CDC6, CDT1, CHRNG, ESCO2, FKBP10, KAT6B, KIF22, LMX1B, MIPOL1, ORC1, ORC4, ORC6, RBM8A, RECQL4, SHOX, SLC26A2, SMARCA4, SMARCB1, SMARCE1, SOX11, TBX2, TBX4,
WNT7A

Gene list: patellar aplasia
Absence of the patella. (Human Phenotype Ontology, HP_0006443)
Link: http://compbio.charite.de/hpoweb/showterm?id=HP:0006443
